ZBTB21 (zinc finger and BTB domain containing 21)
Homo sapiens, ChIP-Atlas target genes

Method: ChIP-seq peaks within 1 kb of the transcription start site, averaged over public experiments; at most 1,000 genes are listed

Genes ranked by mean peak score (1000):
MVK, PDE4A, JOSD2, HOMER1, HECA, TMEM259, STX4, RFX1, ZBED8L, STK38L, HES4, METTL25B, ISG20L2, PAK1, FAM53C, CDC25C, ZNF547, TRAPPC2B, RALGAPA1, TMUB2, RBKS, BABAM2, AP2B1, RBM42, WHR1,
DXO, ZBTB21, USP36, VPS37B, ILRUN, ING4, ZNF593, C1orf232, H2BC15, H2AC15, ELL2, RNF139, NUDT18, RAB11B, ZNF548, TSPAN31, ELOVL5, RANBP2, PEF1, APTX, NOC4L, DDX51, TRMO, RAD23A, FEM1A,
BRAF, GUK1, MAP3K13, PRSS27, ANKRD13C, PRPF38A, ORC1, TPT1, HINT3, ZNF335, COQ7, OGDH, TSSC4, DHX36, LOXL3, DOK1, BCAS2, OXSR1, CSTF1, AURKA, ATP1B3, DUS3L, NR1H2, WARS2, SPTY2D1,
UBE2H, C9orf72, POT1, KICS2, RNF44, AIG1, JARID2, HAT1, CDC5L, DDX42, CCDC47, ZC3H4, NBEAL1, SSU72, ATP9B, UBR4, FCF1, AREL1, ESYT2, FANCD2, DDX19A, SLC30A9, CDK11B, PPIG, ZDHHC7,
RPA2, HAUS5, UBA52, BTBD9, RPL23, UQCRQ, GDF9, FBXO34, ZSWIM7, TTC19, PAF1, XRCC6, DESI1, RRM1, NSUN4, MRPL55, RUVBL1, OPA3, TRAF4, RARA, CCNT1, JOSD1, STAT3, CWC25, RPL21,
FDXACB1, CFAP68, COX18, EIF3H, HIRIP3, NR4A3, CDC14B, ATAD3B, ZNF394, ENSA, KIFC1, SAR1A, TUBGCP6, SELENOK, TNFAIP1, IFT20, KCTD5, STRAP, ISCA1, ZNF184, PGAP2, ARG2, NPAS4, EIF1, ST7L,
CAPZA1, ZSWIM6, SLC39A9, ERH, ZGRF1, LARP7, ISL2, PSMD8, CREM, ETF1, SEC24C, CKS2, MAGOH, CCDC86, GARIN5A, EMC10, MED30, RBM18, MRRF, ZNF780A, TFCP2, TBC1D25, PABPN1, ERCC5, DDX18,
MTURN, KAT7, IBA57, RRP12, SPAG4, LRP2BP, ANKRD37, TM9SF4, GNAL, USP11, ZNF222, SIRT2, NFKBIB, PDE7A, RABGEF1, FAM149B1, ECD, LYRM1, DCUN1D3, AASS, MAP2K1, RBM23, TBC1D15, TMEM198, CHPF,
ADGRG3, PRPF4, CDC26, ATP2B1, SLC25A3, NFKB2, YTHDF3, THADA, XKR7, MRM3, GLOD4, TRMT10C, ZNF181, KLHL18, KIF9, CDK11A, SPMAP1, CCNL1, SLC71A2, MAGOHB, TUFM, SH2B1, ZBTB4, POLR2A, BDP1,
NUP214, TEAD1, NBR1, HNRNPH2, ZNF76, NEDD8-MDP1, NEDD8, GMPR2, ATG16L1, PSTK, CYCS, SF3B5, FAM177A1, COX8A, RHEB, C12orf43, MAPK8IP3, ZNF687, GHITM, CSNK1G2, YTHDC2, TRIM39, POLR1H, PIK3R4, FAM131A,
PSMB5, TTC1, NCAPH2, LMF2, ADAT1, ZNF571, ZNF540, SRPRA, ZZEF1, CYB5D2, SEC23B, PCNX3, MZF1, NOP58, NECAP1, GGA1, SNU13, TBL3, ARMC5, VEZT, FGD6, ZNF410, CHGB, MIB2, IQSEC3,
CMSS1, LOC730098, ITFG2, LEKR1, ATF6, TSTD2, NCBP1, TBCCD1, DNAJB11, NDUFV2, RTF2, CIAO2A, CSTF2T, CD55, GZF1, AP1G1, CACYBP, ZNF23, UBAP1, PRMT9, GALNT11, SCYL3, NRL, DCAF11, MAP3K11,
RNPS1, GEMIN8, BRCA1, SERINC3, RAB5A, EFHB, ATP5MC1, CCNH, SIRT4, TIPRL, NAF1, ZNF891, ZNF10, SMCHD1, POC1B-GALNT4, SKIC2, NELFE, SLC71A3P, NOLC1, KAT8, FAM76B, CEP57, ARF4, CEBPZ, PPP1R15B,
HTR5A, CLK1, LUC7L2, FMC1-LUC7L2, FMC1, ZBTB40, ZDHHC4, YBX3, IWS1, G3BP2, PARD6A, ACD, ZNF384, ARIH1, C1orf74, FAM174A, FOXQ1, CCDC174, NELFA, RPL15, ZNF565, ZNF146, ING3, PPP4C, PNN,
ITPRIP, CTH, HIPK1, CDIP1, SPAG9, NUMA1, LRTOMT, SIK1B, SIK1, NSUN6, ARL5B, BIRC2, UBE2S, ZNF165, USP2, POLR2M, CENPN, TPM4, TOR1AIP1, GABARAPL1, UTP23, AHCYL1, PABIR3, RPL24, IFRD1,
MED18, ABHD16A, DHX40, ZCWPW1, MEPCE, CYSTM1, ZNF426, C5orf15, MCM10, MAPK1IP1L, DCTN4, SCLT1, C4orf33, SLC25A36, RNF166, CTU2, SARAF, STARD3NL, MTRNR2L2, RPL9, LIAS, XPNPEP3, ST13, TBC1D32, ZBTB48,
UGGT2, AP5S1, LRCH4, TTC13, SHOC2, BBIP1, WFDC3, DNTTIP1, R3HDM2, EDC3, HSPH1, RFC3, BCL2L13, TCF3, PRKAG1, ABCC10, ZNF140, DHDDS, LNPK, TPD52L2, SMARCA5, SRRM1, CAMLG, NOAZFP, ERLIN2,
ZNF200, RLF, S100P, CLASP2, SIVA1, ATP6V0C, SUPV3L1, WDR26, CFAP20, CELSR3, GLRA1, MYNN, ASGR1, NUDCD2, HMMR, SF3A1, CCDC157, CDADC1, SECISBP2, TBC1D22A, ABHD2, SKIL, AXDND1, RIC8B, CCNI,
ATF3, ZNF284, OST4, PEX12, SEPTIN7, ZNF529, DUSP3, NUP133, SCRN3, CIRSR, MDN1, SLC25A37, PHF20, RPL3, ZNF875, SRP54, VWA7, KBTBD3, CCAR2, AASDHPPT, EMD, CCDC59, COX7A2, HPS5, GTF2H1,
EPHA10, ZC3H10, TXN2, DNTTIP2, ELOVL7, CHAF1A, SERP1, EIF2A, ACBD5, HMGN4, PPP2R3B, DCP1A, NUP153, AMN1, CPLX2, HNRNPL, ORMDL3, RBM3, NKRF, PSMC4, LENG8, RANGAP1, SERTAD3, TAF10, ZSCAN23,
EFCAB14, CLPP, TIMM10B, ARFIP2, SLC25A32, DCAF13, DIP2C-AS1, L1CAM, UTP11, ESYT1, CENPE, RPP14, HTD2, PPARGC1A, WDR33, CNOT2, NEK1, PSKH1, NOP9, DHRS1, H4C8, CASP9, ZNF438, RALGAPB, CENPW,
CNDP2, POLR3E, ZNF585B, PPP2R5C, PCNP, DDX10, NUP155, CASC3, ZDBF2, MAPK8IP2, TMF1, ATAD3A, METTL15, KIF18A, MTRNR2L8, HBP1, PSMB4, NCSTN, COPA, YTHDC1, ZNF721, PIGG, DARS1, ZNF543, TMEM9,
TRIM28, NDUFS5, NARS1, CHMP7, ANAPC10, ABCE1, TARBP2, TP53INP2, TRMT5, SLC38A6, CD2BP2, UBAC1, PICALM, NDUFB2, MRPS30, ZNRD2, USP48, TRIM52, USP9X, TSC22D2, RAB1A, CLCN3, MATCAP1, RAB37, RAB6C,
HNRNPA3, TMEM234, EIF3I, BRD2, EPB41, MTBP, MRPL13, YJU2B, ZNF546, PLD3, C19orf47, MED20, BYSL, SSR4, RPS11, IDH3G, FBXO24, OTUD6B, GNG7, KLHL15, CHMP2A, HOXB9, ALG13, USPL1, HMGB1,
ID1, PMVK, PTPN23, STIL, CCSER2, CHD1, RNF40, CFAP119, BCL6, ZNF331, LDAH, HSPA4, SSNA1, ANAPC2, PLIN1, DENND4B, KCNMA1, PRC1, ARPP19, KLC1, TRMT44, ACOX3, SNRPG, IMPDH2, SYF2,
SDCBP2, CCDC107, HSD17B7, RPL27, H4C5, RCAN1, LSG1, YWHAZ, GTPBP10, KNL1, RNF7, PLEKHH3, EMC8, COX4I1, RPL34, SRFBP1, RACGAP1, PPP1R11, INPP5A, SMDT1, ZFYVE27, UBE2D3, TRAPPC4, RPS25, UMPS,
UQCC4, RAB21, NUP107, CNTROB, NFU1, SESN1, LSM2, BNIP3L, RAB6D, NFX1, TTC39C, GPBP1, PPP2CA, BTG1, CYB5R4, RTTN, DDX21, ALS2, GAR1, SOD1, H4C15, H4C14, RBM22, CRNKL1, CFAP61,
GTF2B, WSB1, UQCRB, PRPF6, ZNF669, LTN1, ZCCHC7, PLAA, IFT74, OCIAD1, SH3BP5L, TYW2, MPZL3, CCDC169-SOHLH2, CCDC169, MLH1, EPM2AIP1, CYTH1, YME1L1, DYNLT3, EIF1AX, RPS3A, SRSF5, ACOT9, DLD,
BCAT1, GATAD1, TM2D1, CD2AP, SWI5, GOLGA2, COQ5, WDR81, PTP4A1, KLHDC2, ZHX2, KPNA2, MRPL54, RIMOC1, APBA3, LTV1, IRF2BP1, ZNF268, BMS1, SST, THAP6, PAM, MYL6, TRA2A, BACC1,
GBA1, AARSD1, NSRP1, ZNF460, GRAMD1A, RBM12, KIF15, KIAA1143, CPNE1, ELP1, ABITRAM, HSP90AB1, EAPP, ADCK5, ZCCHC8, CREB3L2, ARNT, PPIL2, SS18L2, RNF168, TCIM, CIMAP1C, HIVEP2, POLR2J3, SF1,
NDUFV1, RSPH1, PDK1, STAU1, MDP1, DDX27, MFSD8, ABHD18, NAA80, HYAL3, PAK1IP1, C6orf52, MARCHF4, XRN2, NGDN, ZBTB11, DLX6, RPS27, EIF2AK3, CHCHD2, PGBD4, PAFAH1B2, EMC7, CIAO3, ZCCHC9,
TRMT10A, MTTP, E4F1, CMPK1, STAT6, PARP2, PRRC2A, TOM1, PPIL4, NUFIP2, DNAJB6, H4C2, UBE2V1, SNAPC5, FN1, LRIF1, FZR1, ERGIC2, NUTM1, NOP10, TRIAP1, RPLP2, HSPA13, ZNF549, NRDC,
RPL31, DUSP16, BAZ2A, ZBTB38, TSNAX, OGDHL, IDI1, SUPT7L, SLC4A1AP, UBC, DUSP1, MSANTD3, XRCC2, FBXW9, RPS14, GPSM3, SPATA24, SLC39A3, S100A8, GABPB2, PCNX4, NR4A1, PNPLA8, CTNNA1, H2AC11,
ZNF337, PSMD5, XBP1, SBDS, CARNMT1, RNMT, MIMS1, ZNF501, MAPKAPK5, TMEM147, RPRD1A, MFN2, HOXC10, SLC33A1, NUP42, RBMS2, RPS21, NSMCE3, ZFPL1, CDCA5, HAX1, COPS8, CLTC, HTATSF1, GPRC5A,
STX16, PPM1A, KLHL12, MAP3K2, KATNIP, GTF3C1, PCBP2, HADH, ARHGAP45, SETD9, PURB, HSPA9, RPL13A, H2BC4, H2AC6, SF3B6, FAM228B, FADS2, FADS1, NEDD1, TXNL1, RPS29, POLB, LRRTM2, ZNF510,
NDUFB6, UNC80, NUDT15, EIF4A1, UNC79, BTBD7, SREBF2, MAPRE1, TSEN34, MBOAT7, ADO, PIK3CA, UBAP2L, MRPL1, LTAP1, ZNF627, PIGA, H4C4, HPCA, ZSCAN25, PDPR, ZBTB37, EIF3K, RAB30, TSLIG2,
THRAP3, B3GAT3, AARS2, ZFP36L1, RBBP8, AJUBA, ZBTB20, SETX, RAB5IF, BARHL1, GPR153, RPLP0, UGT2A3, ZNF233, CEP295NL, UBR1, ZNF304, INTS12, GSTCD, TUT1, CSTF3, TBL1X, VGF, CGA, ZNF266,
ZNF180, LMBRD1, FBXO33, SNAP25, KIF2C, BDKRB2, HSPE1-MOB4, HSPE1, HSPD1, VPS53, NOP53, JMJD1C, TP53BP1, RPS13, DSN1, DNAJC27, RAB6A, NRBF2, SH2D2A, SNRPB, MITD1, PSMD3, ILF3, PPME1, C2CD3,
CXorf38, TAF13, POLR2K, FLRT3, SCFD1, ZMYM2, DUSP8, STX12, ADK, PPP4R3B, MED14, RPS3, CHCHD5, RNF14, CTDP1, PRMT5, LARS1, LOC101928841, PLEKHB2, SPATA6, AMZ2, FASTKD4, ACTR6, SPTLC3, DUS2,
DDX28, NME1-NME2, NME1, ELP5, CTDNEP1, MIS18BP1, H3C2, EIF3A, NDUFS7, DNAH14, GOSR1, LY6K, INKA2, DDX20, IFT57, MRPL33, ALDH18A1, RUBCN, FYTTD1, ZKSCAN1, TMEM128, TTC14, NUF2, SLC25A44, ENDOV
